Organism: Rattus norvegicus
Source: Gene Ontology annotations
Aspect: biological process
Evidence codes: IBA biological aspect of ancestor; ISO sequence orthology

Genes annotated directly (2):
- Pygo1 (pygopus family PHD finger 1): acts upstream of or within, ISO | involved in, IBA
- Agfg1 (ArfGAP with FG repeats 1): acts upstream of or within, ISO | involved in, IBA

Genes annotated directly: acts upstream of or within, ISO (9):
Tbpl1 Slc71a1 Hmgb2l1 Gopc Hmgb2 Hmgb2l2 Tmf1 Nectin2 Ccdc188

Further genes annotated to more specific terms (22):
- Brdt (bromodomain testis associated)
- Ccer1 (coiled-coil glutamate-rich protein 1)
- Cfap61 (cilia and flagella associated protein 61)
- Chd5 (chromodomain helicase DNA binding protein 5)
- Dmrtc2 (DMRT-like family C2)
- Epc1 (enhancer of polycomb 1)
- Fshr (follicle stimulating hormone receptor)
- H1f7 (H1.7 linker histone)
- H2bc1 (H2B clustered histone 1)
- Ift88 (intraflagellar transport 88)
- Kat5 (lysine acetyltransferase 5)
- Kdm3a (lysine demethylase 3A)
- Piwil1 (piwi-like RNA-mediated gene silencing 1)
- Prm1 (protamine 1)
- Psme4 (proteasome activator subunit 4)
- Rnf8 (ring finger protein 8)
- Selenof (selenoprotein F)
- Sycp1 (synaptonemal complex protein 1)
- Sycp3 (synaptonemal complex protein 3)
- Tnp1 (transition protein 1)
- Tnp2 (transition protein 2)
- Tssk6 (testis-specific serine kinase 6)

GO term: spermatid nucleus differentiation
The specialization of the spermatid nucleus during the development of a spermatid into a mature male gamete competent for fertilization.
Identifier: GO:0007289
Synonyms: spermatid nuclear differentiation
Parent terms: is a nucleus organization; part of spermatid development
Child terms with annotated genes: spermatid nucleus elongation (6); sperm DNA condensation (18)
